GO term: proteasome regulatory particle assembly
Species: Saccharomyces cerevisiae S288C
Database: Gene Ontology annotations
Description: The aggregation, arrangement and bonding together of a mature, active proteasome regulatory particle complex.
Identifier: GO:0070682
Synonyms: proteasome regulatory complex assembly
Parent terms: is a proteasome assembly
Aspect: biological process
Evidence codes: IBA biological aspect of ancestor; IDA direct assay; IEA electronic annotation; IGI genetic interaction; IMP mutant phenotype

Genes annotated directly (11):
- HSM3 (Hsm3p): involved in, IMP (has input proteasome regulatory particle, base subcomplex) PMID:19217412; IGI with RPN4 PMID:19412159; IGI with RPN14 PMID:19412159; IGI with NAS6 PMID:19412159; 7 more
- NAS2 (Nas2p): acts upstream of or within, IDA PMID:19446322; IGI with RPT4 PMID:19446322; IMP PMID:19446322 | involved in, IGI with HSM3, RPN14, NAS6 PMID:19446323; IMP PMID:19446323; IEA; IBA
- NAS6 (Nas6p): involved in, IGI with HSM3 PMID:19412159; IGI with RPN4 PMID:19412159; IGI with RPN14 PMID:19412159; IGI with HSM3 PMID:19446322; 9 more
- RPN14 (Rpn14p): involved in, IGI with HSM3 PMID:19412159; IGI with RPN4 PMID:19412159; IGI with NAS6 PMID:19412159; IGI with HSM3 PMID:19446322; 8 more
- RPT1 (proteasome regulatory particle base subunit RPT1): involved in, IMP PMID:19412160; IEA
- RPT2 (proteasome regulatory particle base subunit RPT2): involved in, IMP PMID:19412160; IEA
- RPT3 (proteasome regulatory particle base subunit RPT3): involved in, IMP PMID:19412160; IEA
- RPT4 (proteasome regulatory particle base subunit RPT4): involved in, IMP PMID:19412160; IEA
- RPT5 (proteasome regulatory particle base subunit RPT5): involved in, IMP PMID:19412160; IEA
- RPT6 (proteasome regulatory particle base subunit RPT6): involved in, IMP PMID:19412160; IEA
- TMA17 (Tma17p): involved in, IDA (has input RPT6) PMID:25042801; IEA; IBA
